# Increased Aggression Towards Mice MP:0001353

Organism: Mus musculus
Source: Enrichr library MGI Mammalian Phenotype Level 4 2024
Set type: genes associated with a phenotype
Resource: http://www.informatics.jax.org/

Genes (22):
Cacna1b Cacng8 Camk2a Chst1 Ciz1 Cnr1 Dlgap2 Esr1 Fev Fmr1 Hnmt Htt Kdm5c Lrrc7 Npy1r Nr2e1 Oxt Oxtr Pomc Shank3 Syn1 Syn2
